Organism: Mus musculus
Source: Enrichr library Allen Brain Atlas
Set type: genes expressed above or below the brain average in a brain structure
Resource: http://www.brain-map.org/

Up-regulated or higher (301):
Unc13a Trp53 Ptp4a1 Htatip2 Eif4g3 Ccl5 Rai14 Itga7 Plaur Slc35f1 Lrfn2 Pak5 Col12a1 Clcf1 Alg6 Flrt1 Slc6a13 Syn1 Cebpd Lrrc55 Herc4 Ssbp3 Nptx2 Syt12 Lsp1
Dyrk2 Grm8 Dip2b Rab26 Foxm1 Hmgxb3 Ooep Aldh1b1 Cel Spock1 Scrn1 Smap1 Lyst Adh5 Sla Eea1 Rab11fip4 Cdc37l1 Fancd2 Arl5b Ppp2r2c Gtf3c1 Arnt Tm4sf5 Tanc2
Taf15 Rasal1 Lefty2 C7ORF62 Prickle1 Fbln2 Slc1a2 Ephb6 Dusp7 Jup Galnt14 Zdhhc9 Slc25a22 Naaladl1 C8ORF34 Dmrt1 Vps4b Gpr176 Ostm1 Ftmt Serinc2 Vsig10l Ide Camk2g Sulf2
C19ORF57 Igsf21 Vps13a Psmb6 Tnfrsf21 Kremen1 Lrp1b Cyb5rl Kctd3 Cnih2 Chst3 Chrna5 C1ORF162 Limch1 Cdh11 Lpcat4 Krt16 Hivep1 Fer Inppl1 Dkk3 Zbtb12 Clk3 Mall Tox
Gng12 Cntn1 Sox8 Satb2 Ntaq1 Or10j5 Doc2a Exoc7 Mmp16 Strbp Rgs11 Myo5a Slc35f4 Dtwd2 Nudt18 C4ORF46 Ttf2 Zfpm2 Ppp3r2 Rnpep Grm3 C9ORF16 Dnajc5b Khdrbs3 Sgms1
Scai Kcnip3 Tmem50a Gpat2 Mmp17 Uap1 Creg2 Svop Cdipt Hk1 Rell1 Chsy3 Ppp6r1 Rassf6 Bpifa3 Fam163b Stk11 Spry2 Nfatc1 Tyro3 Il17ra Ube2e2 Rnf114 Fmn2 Slc49a4
Pask Odam Pcdha12 Hnmt Hilpda Myl4 C14ORF80 Sema5a Zswim4 Tbr1 Tbc1d24 Fam131b Sstr4 Csmd1 Ybx2 Snw1 Adam10 Epn2 Olfm1 Ndufb9 Ush2a Ogfrl1 Wdr1 Nr4a1 Raph1
Ang Tle4 Jam3 Eps15 Or56a4 Slc4a10 Scn10a Slc30a5 Lypd6 Tmem151a Krt80 Poll B3galt2 Rxfp2 Oc90 Mbip Prnp Magi2 KIAA1217 Nipal3 Cwh43 Abcb7 Trak2 Cdon Kctd20
Afap1l1 Ndufc2 Ccdc18 Crkl Psmd2 Wwox Ywhae Slc25a42 Gk5 Unc5a Sel1l3 Leng9 Xrn1 Bmp3 Sfxn3 Dydc2 Srd5a1 Rprm Sgtb Cenpi Ptp4a3 Sdk2 Ndst1 Art3 St6gal2
Ostn P4ha1 Prex2 Cyp17a1 Arhgap25 Ppme1 Atp2a2 Prkag2 Arhgap32 Hip1r Mettl9 Tmem63c Slc26a5 Oplah KIAA1462 Mphosph10 Frmpd4 Zfp296 Kctd17 Pde1a Pfkl Chrm3 Septin7 Ccn2 Srebf2
Ubxn6 Pnpla5 Rock2 Hs3st2 Slc15a4 Fxyd7 Septin3 Reg4 Scg3 Mtr Ptgs1 Ier5 Chrna2 Antxrl Wipf2 Mapk11 Imp4 Satb1 Dusp3 Adamts16 Psd3 Dnaaf10 Zfp365 Slc8a1 Nfix
Slc50a1 Tpd52 Ppid Grik3 Ptpn11 Gba2 Opcml Cfap251 Sim1 Cort Pip4k2c Atp6ap2 Stim2 Psmc2 Adgra1 C12ORF45 Kcnh7 Grk3 Nanos3 Cdk13 Far1 Nptx1 Sema5b Eif2b5 Ube2k
Ccdc12

Down-regulated or lower (300):
A2m, Aadac, Abcb4, Abhd5, Acap1, Accs, Ccr9, Adam32, Adamtsl1, Agfg2, Agpat2, Akap8, Aktip, Aldh16a1, Alg9, Amy2b, Angpt1, Ankrd16, Ankrd2, Ankrd35, Ankrd6, Aox1, Arap1, Arl11, Arl9,
Arrdc1, Artn, Asf1a, Asf1b, Atad2b, Atp13a4, Atp2c2, Atpaf2, Bcl2a1a, Bmp6, Btc, Btla, C10ORF11, C10ORF62, C12ORF42, C14ORF37, C16ORF92, C17ORF85, C3, C4ORF50, Cachd1, Calb2, Card9, Cbln4, Cbr1,
Cby3, Ccdc137, Ccdc54, Ccl19, Ccl28, Cd180, Cd274, Cdh17, Cdh22, Cela1, Chpt1, CHST6, Ciao1, Cldn17, Clec12a, Clec4d, Clec4n, Clic6, Col11a1, Col9a1, Col9a2, Commd5, Comtd1, Cripto, Csnk1g3,
Dbp, Dcdc5, Dll1, Dmc1, Dnajc1, Dpf3, Dpy19l4, Dram2, Dtna, Dydc1, Dynlt2b, Dynlt5, Efemp2, Efl1, Egfl6, Ehd4, Elmo3, Emp3, Entpd6, Ephx1, Eps15l1, Esrp2, Esyt3, Etfrf1, Ets1,
Fam76b, Fasl, Fbln1, Fbxo10, Fbxw10, Fgd5, Fgfbp3, Fhit, Fignl1, Fmod, Fshb, Fzd9, G6pc2, Gal, Gbp2, Gdf9, Ghsr, Gimap6, Gja8, Gldn, Glra3, Gnat3, Golt1a, Gpc3, Gpld1,
Gpr141, Gpr151, Gpr171, Greb1, Gstm4, Gucy2f, Hapln2, Haus8, Hmcn1, Hoxa7, Hpx, Hsd17b2, Id4, Ido1, Ikzf1, Il2rb, Insrr, Irgm1, Islr, Isoc1, Itgb3bp, Itih2, Itih5, Jund, Kmo,
L2hgdh, Lama1, Lamb2, Lca5l, Ldoc1, Lhx5, Lim2, Lims1, Lmbr1l, LOC100507656, LOC102723899, Lpar3, Lpin3, Lrrc18, Lrrc32, Lrrc69, Lrrcc1, Lyg1, Lyzl1, Gckr, Ebf3, Marchf3, Matn3, Mepe, Mettl22,
Mex3a, Mmel1, Mpp4, Mpped2, Mpzl2, Mreg, Mustn1, Mybph, Myo1f, Naga, Nek5, Nfkbie, Nkain2, Nlrp2, Nlrp5, Nmur2, Nod2, Nutf2, Or6s1, Orc3, Otp, Pak2, Pappa2, Pard3, Parp16,
Pcdhb16, Pcsk6, Peg10, Peli3, Pgd, Pgm3, Pif1, Pigv, Pipox, Pkd2l1, Plaat3, Plekhf2, Plpp4, Rpa2, Polr2b, Ppcs, Prelp, Proc, Prr16, Prrg4, Prss37, Rbm47, Rcan3, Rcl1, Rec8,
Ret, Retn, Rfx3, Ripor3, Rnf135, Rspo4, Sack1h, Samd4, Scgb3a2, Sdcbp2, Sdr42e1, Sdsl, Septin6, Serping1, Shmt2, Sinhcaf, Slc10a6, Slc22a12, Slc34a2, Slc35d2, Slc38a4, Slc39a12, Slc41a3, Slc8a3, Smoc1,
Sox13, Sparc, Spmap2l, Spo11, Spon2, Srgap1, Stk3, Sync, Sytl3, Tacr3, Tbata, Tbc1d4, Tdrd9, Tex22, Tfap2b, Tgif1, Tmcc2, Tmco4, Tmem128, Tmem185b, Tmprss6, Tnfsf13b, Tnk1, Lcp1, Trabd,
Trdn, Treml1, Trib3, Trpm1, Tstd1, Ttll3, Txnrd2, Ube2f, UGT1A3, UGT2B28, Unc13d, Vars2, Vat1l, Vpreb3, Wnt7a, Zbbx, Zc3h12c, Zcchc4, Zfhx4, Zfp423, Zfp518a, Zfp521, Zfp750, ZNF208, ZNF420

Gene list: Anterior cingulate area, ventral part, 6b
